# RCC 786-O cell

Organism: Homo sapiens
Source: Enrichr library Tissue Protein Expression from ProteomicsDB
Set type: proteins with high abundance in a cell line or tissue by mass spectrometry
Resource: https://www.proteomicsdb.org/

Genes (301):
ACRBP, ADGB, ADIPOR2, ADNP2, AFAP1L2, AFDN-DT, AGAP2, AGAP3, AKAP4, AKIP1, ANGPTL1, ANKLE2, ANKMY2, ANKRD17, APBB1IP, ARHGEF25, ATAD2B, B4GALT1, BCL2L12, BEND4, BRCA2, BRWD3, C5orf22, C9orf152, C9orf40,
C9orf85, CALHM5, CARMIL3, CASP8, CBFA2T2, CCNA2, CCNT2, CD70, CDC20, CDC34, CDCP1, CDH6, CENPE, CERS5, CHD3, CHEK1, CHPT1, CMKLR2, CMTM6, CMYA5, CNTNAP1, CNTNAP5, COL7A1, CRYBG1, CRYBG3,
CSF2RB, CUL7, DBX1, DCBLD2, DCSTAMP, DDX3Y, DDX47, DDX49, DENND2B, DHX40, DLGAP5, DMAC2, DNAH17, DNAJC21, DNALI1, DOCK10, DPH2, DPH5, DPP6, ECD, EEF1AKMT2, EHBP1, EHBP1L1, ELAVL3, EMILIN3,
EPHB1, ESPL1, ETV7, EXT2, F5, FAM181A, FAM182A, FAM184A, FBXL18, FGFR1, FOXK2, FTHL17, GABRG3, GAL3ST1, GALNT10, GATAD2A, GNAT1, GOLGA1, GPR107, GPR162, GPR22, GRAMD1A, GSE1, GYG2, HAPLN1,
HELLS, HHEX, HIPK3, HKDC1, HMGXB3, HMMR, HOOK2, HSD17B14, HSP90AA4P, HTR1D, IBSP, IDO1, IGSF1, IGSF9, INTS12, IRAK1, IRF4, IRS2, JHY, JPH1, KIAA1586, KIFC1, KLC2, KRTAP19-5, LAMC2,
LARP4, LARP4B, LINC01546, LMOD2, LPXN, LRRN4, LRTM3, LYSMD2, MAK16, MALT1, ME3, MED17, MED29, METTL21A, MEX3A, MIB2, MICAL2, MICAL3, MITD1, MKI67, MLC1, MLX, MMD, MOXD1, MRPL28,
MTO1, MUC16, NCAPH2, NF2, NFKB2, NMT2, NOL11, NOPCHAP1, NPC1L1, NRK, NSRP1, NSUN5, NUF2, NYAP1, NYAP2, ODF2, OR1L8, OR5H2, OR6C68, ORC6, OTOF, P3H2, PAF1, PASK, PCDHA8,
PCDHGA3, PCLO, PDE10A, PDE4DIP, PEX1, PHF23, PHLDB1, PHLDB2, PIEZO2, PIGP, PIK3R3, PIMREG, PLK3, POGK, PPDPFL, PPP4R3B, PPP4R4, PRG4, PRIM1, PRKCG, PRRC2A, PRX, PTCD1, PTPN14, PTPRZ1,
PXDNL, RAB41, RACGAP1, RAD51D, RASL11A, REPS1, RHOBTB3, RHPN2, RIOX2, RNF139, RNF214, RNGTT, ROR1, RP1, RRAD, S100A3, SAAL1, SAXO1, SCAP, SCT, SEMA4B, SGPP1, SHANK3, SHCBP1, SHQ1,
SHROOM3, SIGLEC10, SIGLEC8, SIN3B, SIRT1, SLAIN1, SLC10A7, SLC12A7, SLC16A2, SLC27A5, SLC35C1, SLC35F1, SLC38A5, SLC43A3, SLC4A2, SLC52A2, SLC5A7, SLCO2A1, SLX4, SMAD3, SMARCA2, SMC5, SNX25, SNX31, SPAG5,
SRGAP1, SS18, STARD3NL, STARD7, STEAP3, STK36, STX11, SUGP1, SYK, SYNJ2, TACC3, TARS3, TCF25, TGFB2, TMEM87B, TNFSF10, TNR, TOP3A, TPBG, TPX2, TRIM67, TRIT1, TRPC7, TSC22D2, TTC12,
TTC13, TUT7, TYSND1, UBAP2, UBIAD1, UBQLNL, UGT1A6, UXS1, VCAM1, WDR43, WDR73, XRCC2, YEATS2, ZBTB48, ZDHHC16, ZFHX3, ZFP3, ZFP82, ZFPM2, ZMYND15, ZNF26, ZNF283, ZNF404, ZNF529, ZNF598,
ZWINT
